altered protein level during cellular response to hydrogen peroxide
Schizosaccharomyces pombe, PomBase single-locus phenotype annotations

A cell phenotype observed in the vegetative growth phase of the life cycle in which the amount of protein measured in a cell differs from normal during a cellular response to hydrogen peroxide. Total protein or a specific protein may be affected.

Identifier: FYPO:0001548
Synonyms: abnormal protein level during cellular response to hydrogen peroxide; altered cellular protein level during cellular response to hydrogen peroxide during vegetative growth; altered protein level during cellular response to H2O2
Parent terms: is a altered protein level during vegetative growth
Child terms with annotated genes: decreased protein level during cellular response to hydrogen peroxide (12); increased protein level during cellular response to hydrogen peroxide (3)

Genes whose perturbation gives this phenotype (1):
- mto2 (gamma tubulin complex linker Mto2): mto2delta (deletion, microscopy) PMID:25210736

Further genes annotated to more specific terms (13):
atf1, csx1, ctu2, elp3, gst1, moe1, pap1, sty1, tpx1, trm112, trm9, trx1, wis1
